Organism: Caenorhabditis elegans
Source: Alliance of Genome Resources curated wild-type expression

Genes expressed here (91):
- him-1 (Structural maintenance of chromosomes protein 1): (Nematoda Life Stage, in situ reporter) PMID:26841696
- alg-1 (Protein argonaute-1): (L4 larva Ce, expression assay) PMID:29927939
- his-64 (Histone H4): (Nematoda Life Stage, in situ reporter) PMID:37497182
- zipt-7.2 (Zinc transporter zipt-7.2): (Nematoda Life Stage, RT-PCR) PMID:29879108
- sacy-1 (RNA helicase): (Nematoda Life Stage, expression assay) PMID:32060018; (Nematoda Life Stage, in situ reporter) PMID:22887816
- ife-4 (Eukaryotic translation initiation factor 4E-4): (L1 larva Ce, in situ reporter) PMID:31336098
- manf-1 (Mesencephalic astrocyte-derived neurotrophic factor homolog): (L1 larva Ce, expression assay) PMID:31138438
- viro-2 (WH1 domain-containing protein): (Nematoda Life Stage, in situ reporter) PMID:28874467
- cebp-2 (CCAAT/enhancer-binding protein homolog 2): (Nematoda Life Stage, in situ reporter) PMID:26876169
- dao-5 (Nucleolar protein dao-5): (Nematoda Life Stage, immunohistochemistry) PMID:22768349
- tra-1 (Sex-determining transformer protein 1): (larva Ce, expression assay) PMID:30599151; (adult Ce, expression assay) PMID:30599151
- hlh-30 (Helix-loop-helix protein 30): (Nematoda Life Stage, in situ reporter) PMID:23586691
- lin-40 (DIOX_N domain-containing protein;ELM2 domain-containing protein): (Nematoda Life Stage, in situ reporter) PMID:11731470
- vha-12 (V-type proton ATPase subunit B 1): (Nematoda Life Stage, in situ reporter) PMID:22426883
- rplp-0 (Large ribosomal subunit protein uL10): (Nematoda Life Stage, in situ reporter) PMID:37497182
- dcr-1 (Death-promoting deoxyribonuclease): (Nematoda Life Stage, immunohistochemistry) PMID:21146518
- hil-4 (Histone H1.4): (Nematoda Life Stage, in situ reporter) PMID:37497182
- chts-1 (EGF-like domain-containing protein;Peritrophic membrane chitin binding protein): (Nematoda Life Stage, RT-PCR) PMID:22808160
- tdpt-1 (5'-tyrosyl-DNA phosphodiesterase): (Nematoda Life Stage, expression assay) PMID:35622466
- tiar-1 (Cytotoxic granule-associated RNA binding protein tiar-1;RRM domain-containing protein): (Nematoda Life Stage, in situ reporter) PMID:23913578; (Nematoda Life Stage, immunohistochemistry) PMID:23913578; 1 more
- cey-2 (CSD domain-containing protein): (Nematoda Life Stage, in situ reporter) PMID:25378320
- set-26 (Histone-lysine N-methyltransferase set-26): (Nematoda Life Stage, expression assay) PMID:29714684
- sur-5 (Acetoacetyl-CoA synthetase): (Nematoda Life Stage, in situ reporter) PMID:19168628
- grp-1 (GTP exchange factor for ARFs 1): (all stages Ce, in situ reporter) PMID:25053664
- ccr-4 (poly(A)-specific ribonuclease): (Nematoda Life Stage, immunohistochemistry) PMID:23843623
- cey-1 (CSD domain-containing protein): (Nematoda Life Stage, in situ reporter) PMID:25378320
- tcer-1 (Transcription elongation regulator 1;WW domain-containing protein): (Nematoda Life Stage, in situ reporter) PMID:23444359
- chd-1 (Chromodomain-helicase-DNA-binding protein 1): (Nematoda Life Stage, expression assay) PMID:35377871
- let-858 (Pre-mRNA-splicing factor CWC22 homolog): (Nematoda Life Stage, in situ reporter) PMID:11807039; (L2 larva Ce, in situ reporter) PMID:33462111
- cebp-1 (CCAAT/enhancer-binding protein homolog 1): (Nematoda Life Stage, in situ reporter) PMID:37722038; (Nematoda Life Stage, expression assay) PMID:37722038
- lin-15B (Protein lin-15B): (embryo Ce, immunohistochemistry) PMID:29111977
- cey-3 (CSD domain-containing protein): (Nematoda Life Stage, in situ reporter) PMID:25378320
- mog-7 (GCF C-terminal domain-containing protein): (all stages Ce, expression assay) PMID:34663906
- lsm-4 (putative U6 snRNA-associated Sm-like protein LSm4): (Nematoda Life Stage, in situ reporter) PMID:26150554
- set-21 (SET domain-containing protein): (larva Ce, in situ reporter) PMID:36125117
- vbh-1 (RNA helicase): (Nematoda Life Stage, in situ reporter) PMID:24844228
- morc-1 (ATPase morc-1): (Nematoda Life Stage, expression assay) PMID:28535375
- wee-1.3 (Membrane-associated tyrosine- and threonine-specific cdc2-inhibitory kinase wee-1.3): (adult Ce, in situ reporter) PMID:25298536; (embryo Ce, in situ reporter) PMID:25298536
- lsm-1 (U6 snRNA-associated Sm-like protein LSm1): (Nematoda Life Stage, in situ reporter) PMID:26150554
- mtr-4 (mRNA transport homolog 4): (larva Ce, expression assay) PMID:33055090
- ogt-1 (UDP-N-acetylglucosamine--peptide N-acetylglucosaminyltransferase;protein O-GlcNAc transferase): (Nematoda Life Stage, expression assay) PMID:33006972
- gla-3 (C3H1-type domain-containing protein): (Nematoda Life Stage, northern) PMID:16912277
- vps-52 (Vacuolar protein sorting-associated protein 52 homolog): (Nematoda Life Stage, in situ reporter) PMID:24244204
- hmg-4 (FACT complex subunit SSRP1-A): (Nematoda Life Stage, expression assay) PMID:30078731
- srgp-1 (Rho-GAP domain-containing protein): (Nematoda Life Stage, immunohistochemistry) PMID:21059849
- nrde-3 (Nuclear RNAi defective-3 protein): (gastrulating embryo Ce, in situ reporter) PMID:39220141; (elongating embryo Ce, in situ reporter) PMID:39220141; 2 more
- sid-5 (Systemic RNA interference defective protein 5): (Nematoda Life Stage, immunohistochemistry) PMID:22981770
- rpl-7 (Large ribosomal subunit protein uL30): (Nematoda Life Stage, in situ reporter) PMID:37497182
- mrg-1 (Mortality factor related protein 1): (embryo Ce, in situ reporter) PMID:26537333
- lgx-1 (EGF-like domain-containing protein): (Nematoda Life Stage, RT-PCR) PMID:22808160
- nhr-57 (Nuclear hormone receptor family member nhr-57): (Nematoda Life Stage, in situ reporter) PMID:31126994
- car-1 (Protein LSM14 homolog car-1): (Nematoda Life Stage, RNA in situ) PMID:31983639
- his-72 (Histone H3.3 type 2): (all stages Ce, expression assay) PMID:29636369; (Nematoda Life Stage, expression assay) PMID:37396790
- his-71 (Histone H3.3 type 1): (larva Ce, expression assay) PMID:29636369; (gastrulating embryo Ce, expression assay) PMID:29636369; 4 more
- rsr-2 (SRRM2 protein homolog rsr-2): (Nematoda Life Stage, RNA in situ) PMID:23754964
- cdk-11.2 (Cyclin-dependent kinase 11.2): (Nematoda Life Stage, in situ reporter) PMID:29886128
- sut-1 (SUppressor of Tau pathology): (Nematoda Life Stage, expression assay) PMID:35736244
- sna-1 (Small Nuclear RNA (snRNA) Associated protein): (Nematoda Life Stage, expression assay) PMID:35736244
- mut-16 (MUTator): (Nematoda Life Stage, in situ reporter) PMID:24684932
- csr-1 (Piwi domain-containing protein): (embryo Ce, expression assay) PMID:33664268
- nhj-1 (MRG domain-containing protein): (Nematoda Life Stage, in situ reporter) PMID:26949257
- alg-2 (Protein argonaute-1): (adult Ce, expression assay) PMID:29927939; (L4 larva Ce, expression assay) PMID:29927939
- rpl-27A (Large ribosomal subunit protein uL15): (Nematoda Life Stage, in situ reporter) PMID:37497182
- mut-7 (Exonuclease mut-7): (Nematoda Life Stage, in situ reporter) PMID:24684932
- cec-4 (Chromo domain-containing protein cec-4): (all stages Ce, in situ reporter) PMID:26607792
- dhc-1 (Dynein heavy chain, cytoplasmic): (Nematoda Life Stage, expression assay) PMID:28739679
- hsf-1 (Heat shock transcription factor hsf-1): (L2 larva Ce, in situ reporter) PMID:27688402; (newly molted young adult hermaphrodite Ce, in situ reporter) PMID:27688402
- cey-4 (CSD domain-containing protein): (Nematoda Life Stage, in situ reporter) PMID:25378320; (Nematoda Life Stage, immunohistochemistry) PMID:25378320
- cec-1 (Chromo domain-containing protein cec-1): (adult Ce, immunohistochemistry) PMID:30185429; (embryo Ce, immunohistochemistry) PMID:30185429; 1 more
- rde-12 (DEAD-box ATP-dependent RNA helicase rde-12): (Nematoda Life Stage, in situ reporter) PMID:24684931; (Nematoda Life Stage, in situ reporter) PMID:24684930
- pan-1 (P-granule-associated novel protein 1): (Nematoda Life Stage, immunohistochemistry) PMID:22342905
- cdk-11.1 (Cyclin-dependent kinase 11.1): (Nematoda Life Stage, in situ reporter) PMID:29886128
- dlc-1 (Dynein light chain 1, cytoplasmic): (Nematoda Life Stage, western) PMID:30264890
- lin-56 (Protein lin-56): (Nematoda Life Stage, immunohistochemistry) PMID:21196525
- henn-1 (Small RNA 2'-O-methyltransferase): (Nematoda Life Stage, immunohistochemistry) PMID:22548001
- tlk-1 (Protein kinase domain-containing protein;Serine/threonine-protein kinase tousled-like 1): (Nematoda Life Stage, in situ reporter) PMID:30635266
- daf-16 (Forkhead box protein O): (adult Ce, in situ reporter) PMID:29493066; (L4 larva Ce, in situ reporter) PMID:29493066
- sna-2 (Small Nuclear RNA (snRNA) Associated protein): (Nematoda Life Stage, expression assay) PMID:35736244
- pbrm-1 (Bromo domain-containing protein;HMG box domain-containing protein): (Nematoda Life Stage, in situ reporter) PMID:22119053
- top-2 (DNA topoisomerase 2 top-2): (Nematoda Life Stage, expression assay) PMID:34095779
- cah-3 (Putative carbonic anhydrase 3): (Nematoda Life Stage, in situ reporter) PMID:27688400
- his-61 (Histone H2A): (Nematoda Life Stage, in situ reporter) PMID:37497182
- sna-3 (NADAR domain-containing protein): (Nematoda Life Stage, expression assay) PMID:35736244
- let-607 (CREB-H transcription factor homolog let-607): (Nematoda Life Stage, in situ reporter) PMID:27510972
- sup-46 (RRM domain-containing protein): (Nematoda Life Stage, in situ reporter) PMID:28716093
- rgl-1 (Ral guanine nucleotide dissociation stimulator-like 1): (Nematoda Life Stage, expression assay) PMID:31086367
- sec-22 (Vesicle-trafficking protein SEC22b): (Nematoda Life Stage, in situ reporter) PMID:27974622
- sid-3 (Tyrosine-protein kinase sid-3): (Nematoda Life Stage, in situ reporter) PMID:28874467
- plp-1 (Transcriptional activator plp-1): (Nematoda Life Stage, immunohistochemistry) PMID:33051256; (Nematoda Life Stage, in situ reporter) PMID:33051256
- eif-3.G (Eukaryotic translation initiation factor 3 subunit G): (Nematoda Life Stage, in situ reporter) PMID:34323215
- dxbp-1 (DNA/RNA-binding protein Kin17 WH-like domain-containing protein): (Nematoda Life Stage, in situ reporter) PMID:21611156

Structure: somatic cell
Nucleated cell which has a diploid set of chromosomes.
Identifier: WBbt:0008378
Parent terms: is a Cell
